Organism: Mus musculus
Source: Mouse Genome Informatics, Mammalian Phenotype annotations of single-gene genotypes

Genes whose perturbation gives this phenotype (15):
- Vps13a (vacuolar protein sorting 13A): Vps13a<tm1Asan>/Vps13a<tm1Asan> PMID:29928881
- Spef2 (sperm flagellar 2): Spef2<bgh>/Spef2<bgh> PMID:21715716
- Vdac3 (voltage-dependent anion channel 3): Vdac3<tm1Wjc>/Vdac3<tm1Wjc> PMID:11507092
- Tex44 (testis expressed 44): Tex44<em1Sbbx>/Tex44<em1Sbbx> PMID:38750428
- Tbc1d21 (TBC1 domain family, member 21): Tbc1d21<tm1.1Yhln>/Tbc1d21<tm1.1Yhln> PMID:32976492
- Slc26a8 (solute carrier family 26, member 8): Slc26a8<tm1Ggac>/Slc26a8<tm1Ggac> PMID:17517695
- Cfap119 (cilia and flagella associated protein 119): Cfap119<em1Gaof>/Cfap119<em1Gaof> PMID:37601242
- Slirp (SRA stem-loop interacting RNA binding protein): Slirp<tm1.2Pjle>/Slirp<tm1.2Pjle> PMID:23976951
- Septin4 (septin 4): Septin4<tm1Hs>/Septin4<tm1Hs> PMID:15737931
- Ncoa5 (nuclear receptor coactivator 5): Ncoa5<tm1Hxia>/Ncoa5<+> PMID:31664153
- Pfn3 (profilin 3): Pfn3<em1Hsc>/Pfn3<em1Hsc> PMID:34869336; Pfn3<em2Hsc>/Pfn3<em2Hsc> PMID:34869336; Pfn3<em3Hsc>/Pfn3<em3Hsc> PMID:34869336
- Lancl1 (LanC (bacterial lantibiotic synthetase component C)-like 1): Lancl1<tm1.1Pfw>/Lancl1<tm1.1Pfw> PMID:35469022
- Taldo1 (transaldolase 1): Taldo1<tm1Perl>/Taldo1<tm1Perl> PMID:17003133
- AU040320 (expressed sequence AU040320): AU040320<tm1b(EUCOMM)Wtsi>/AU040320<tm1b(EUCOMM)Wtsi> PMID:29991750
- Spem2 (SPEM family member 2): Spem2<em1Smoc>/Spem2<em1Smoc> PMID:38421455

Further genes annotated to more specific terms (4):
Gpx4, Lrrc46, Mff, Pla2g3

Phenotype: abnormal sperm mitochondrial morphology
any structural anomaly of the semiautonomous, self replicating organelles in the sperm mitochondrial sheath
Identifier: MP:0014465
Synonyms: abnormal sperm mitochondria morphology
Parent terms: is a abnormal mitochondrial morphology; is a abnormal sperm mitochondrial sheath morphology
Child terms with annotated genes: increased sperm mitochondrial size (5)
